Organism: Homo sapiens
Source: Harmonizome dataset GeneRIF Biological Term Annotations
Set type: biological term
Association: gene-biological term associations from literature-supported statements describing functions of genes
Measurement: association by literature curation

Genes (11):
CYP2A6, CYP2B6, NR1I2, ANKK1, HTR2A, DRD4, COMT, CHRNA4, SLC6A3, DRD2, CHRNB4

Gene list: bupropion
A propanone that is propan-1-one substituted by a tert-butylamino group at position 2 and a 3-chlorophenyl group at position 1. (Chemical Entities of Biological Interest Ontology, CHEBI_3219)
